UNC80 (Homo sapiens): relations recorded in MSigDB transcription factor motif sets

UNC80 has its expression controlled by FOXO4; POU3F2; SP1.